membrane-bounded vesicle (part 2 of 2)
Homo sapiens, Enrichr library Jensen COMPARTMENTS

Set type: proteins located in a subcellular compartment
Resource: http://compartments.jensenlab.org/

Genes, continued:
LYPD2, LYPLA1, LYPLA2, LYPLAL1, LYVE1, LYZ, M6PR, MACROH2A1, MACROH2A2, MAGEF1, MALL, MALRD1, MAN1A1, MAN1A2, MAN1C1, MAN2A1, MAN2B1, MAN2B2, MAOB, MAP2K1, MAP4, MAP6D1, MAPK1, MAPK14, MAPK3,
MAPKAP1, MAPKAPK2, MARCHF1, MARCHF11, MARCHF3, MARCHF8, MARCKS, MARCKSL1, MARCO, MARK3, MARS1, MASP2, MAT2B, MB, MBD5, MBLAC2, MBLAC2P, MCF2, MCFD2, MDH1, MDH2, MDM2, MDP1, MEGF8, MELTF,
MEP1A, MESP2, MEST, METRNL, MFAP4, MFF, MFGE8, MGAM, MGAT1, MGAT4A, MGAT5, MGP, MGRN1, MGST3, MID2, MIEN1, MIF, MINDY1, MINK1, MINPP1, MIOX, MITD1, MLANA, MLLT3, MLPH,
MME, MMP14, MMP24, MMP7, MMP9, MMRN1, MMRN2, MNDA, MNMIP1, MOB1A, MOB1B, MOCS2, MOGS, MON2, MORN2, MPDU1, MPHOSPH8, MPI, MPO, MPST, MRAS, MREG, MRGPRF, MS4A1, MSN,
MSR1, MSRA, MST1, MT-ATP6, MT-CO2, MT3, MTAP, MTARC2, MTCH2, MTCL2, MTHFD1, MTM1, MTMR11, MTMR2, MTNAP1, MTPN, MTSS1, MUC1, MUC13, MUC16, MUC19, MUC21, MUC4, MUC5AC, MUC5B,
MUC7, MVB12A, MVB12B, MVK, MVP, MXRA5, MXRA8, MYADM, MYDGF, MYG1, MYH10, MYH11, MYH13, MYH14, MYH3, MYH9, MYL12A, MYL12B, MYL6, MYL6B, MYLK, MYLK4, MYO15A, MYO1B, MYO1C,
MYO1D, MYO1E, MYO1G, MYO5A, MYO5B, MYO5C, MYO6, MYO7A, MYO7B, MYOC, MYOF, MYRIP, N4BP2L2, N4BP3, NAA16, NAA50, NAAA, NACA, NAGA, NAGK, NAGLU, NAIP, NAMPT, NANS, NAP1L1,
NAPA, NAPB, NAPEPLD, NAPG, NAPRT, NAPSA, NARS1, NAT8, NAXE, NBR1, NCALD, NCAM1, NCCRP1, NCF1, NCF2, NCF4, NCKAP1, NCKAP1L, NCOA3, NCS1, NCSTN, NDEL1, NDRG1, NDRG2, NDRG3,
NDUFA13, NDUFB1, NDUFB10, NDUFB3, NDUFB4, NDUFB9, NEB, NEBL, NECAP1, NECAP2, NECTIN2, NECTIN4, NEDD4, NEDD4L, NEDD8, NEGR1, NEU1, NFASC, NGF, NHERF1, NHERF2, NHLRC3, NIBAN1, NIBAN2, NID1,
NID2, NIPBL, NIT1, NIT2, NKD2, NKX6-1, NLGN3, NLRP4, NME1, NME1-NME2, NME2, NME3, NOS3, NOSTRIN, NOTCH1, NOX3, NPAP1, NPC1, NPC1L1, NPC2, NPEPPS, NPHS1, NPHS2, NPNT, NPPC,
NPR3, NPTX1, NQO1, NQO2, NR2C2AP, NRAS, NRBF2, NRF1, NRGN, NRSN1, NRSN2, NRXN1, NSF, NSG2, NT5C, NT5E, NTF3, NTF4, NTPCR, NTS, NUBP1, NUCB1, NUCB2, NUCLEOLIN, NUDCD2,
NUDT1, NUDT14, NUDT3, NUDT5, NUDT9, NUMA1, NUMB, NUTF2, NXPE4, OAF, OCA2, OCLN, OCRL, OGFOD3, OGN, OLA1, OLFM4, OLR1, OMD, OPCML, OPRL1, OPTN, OR11L1, ORM1, ORM2,
OSBPL1A, OSCAR, OSTF1, OTOF, OTUB1, OVGP1, OXSR1, OXT, P2RX4, P3H1, P4HB, PA2G4, PABPC1, PABPC1L, PABPC1L2A, PABPC1L2B, PABPC3, PACS1, PACSIN1, PACSIN2, PACSIN3, PADI1, PADI2, PAFAH1B1, PAFAH1B2,
PAFAH1B3, PAH, PAICS, PALM, PALS1, PALS2, PAM, PAPPA2, PARD6B, PARK7, PARP4, PATE4, PATJ, PAXX, PBLD, PCBD1, PCBP1, PCBP2, PCBP3, PCDH11X, PCDH12, PCDH15, PCDH7, PCDHGC3, PCDHGC5,
PCK1, PCK2, PCLO, PCMT1, PCNA, PCOLCE, PCOLCE2, PCSK1, PCSK1N, PCSK2, PCSK4, PCSK5, PCSK9, PCYOX1, PDCD10, PDCD1LG2, PDCD2, PDCD5, PDCD6, PDCD6IP, PDE6D, PDE8A, PDGFA, PDGFB, PDGFC,
PDGFD, PDGFRB, PDHB, PDIA3, PDIA4, PDIA6, PDLIM2, PDPK1, PDXK, PDXP, PDZK1, PDZK1IP1, PEBP1, PEBP4, PEF1, PEPD, PEX1, PEX11B, PF4, PFAS, PFDN2, PFKL, PFKM, PFKP, PFN1,
PFN2, PGA3, PGA4, PGA5, PGAM1, PGAM2, PGAM4, PGAP6, PGC, PGD, PGK1, PGK2, PGLS, PGLYRP1, PGLYRP2, PGM1, PGM2, PGRMC1, PHACTR2, PHB1, PHB2, PHETA1, PHETA2, PHGDH, PHIP,
PHLDA1, PHLDA3, PHPT1, PI15, PI16, PI3, PI4K2A, PI4KA, PICALM, PICK1, PIGR, PIGT, PIK3C2A, PIK3C2B, PIK3C3, PIK3IP1, PIK3R4, PILRA, PIN4, PIP, PIP4K2C, PITPNA, PITPNB, PKD1, PKD2,
PKHD1, PKLR, PKM, PKN1, PKP1, PLA1A, PLA2G15, PLA2G1B, PLA2G2A, PLA2G4A, PLA2G4D, PLA2R1, PLAA, PLAT, PLAU, PLAUR, PLBD2, PLCB1, PLCD1, PLCG2, PLD1, PLD3, PLEC, PLEKHA1, PLEKHA7,
PLEKHF2, PLEKHG5, PLG, PLIN3, PLLP, PLOD1, PLOD2, PLOD3, PLP2, PLPBP, PLPP1, PLPP3, PLS1, PLSCR1, PLSCR4, PLVAP, PLXDC2, PLXNA1, PLXNB2, PM20D1, PM20D2, PMEL, PMM2, PMP2, PMVK,
PNP, PNPO, PODXL, POFUT4, POGLUT1, POLG, POLG2, POMC, POMT1, PON1, PON3, POTEE, POTEF, POTEI, POTEJ, PPA1, PPA2, PPBP, PPCS, PPFIA2, PPFIA3, PPIA, PPIAL4A, PPIAL4C, PPIB,
PPIC, PPIL1, PPL, PPM1L, PPP1CA, PPP1CB, PPP1R7, PPP2CA, PPP2CB, PPP2R1A, PPP2R1B, PPP3CC, PPT1, PPT2, PRADC1, PRCP, PRDX1, PRDX2, PRDX3, PRDX4, PRDX5, PRDX6, PRELP, PRF1, PRG2,
PRKACA, PRKACB, PRKAG1, PRKAR2A, PRKAR2B, PRKCA, PRKCB, PRKCD, PRKCH, PRKCI, PRKCZ, PRKRIP1, PRNP, PROCR, PROM1, PROM2, PROS1, PROZ, PRPH, PRPS2, PRR27, PRRC2A, PRSS1, PRSS16, PRSS23,
PRSS3, PRSS57, PRSS8, PRTN3, PRXL2A, PRXL2B, PSAP, PSAT1, PSCA, PSG4, PSMA1, PSMA2, PSMA3, PSMA4, PSMA5, PSMA6, PSMA7, PSMA8, PSMB1, PSMB2, PSMB3, PSMB4, PSMB5, PSMB6, PSMB7,
PSMB8, PSMB9, PSMC5, PSMC6, PSMD1, PSMD11, PSMD12, PSMD13, PSMD14, PSMD2, PSMD3, PSMD6, PSMD7, PSMD8, PSME1, PSME2, PTBP1, PTCH1, PTER, PTGDS, PTGES3, PTGR1, PTGR2, PTGS1, PTH1R,
PTMA, PTP4A1, PTP4A2, PTPA, PTPN13, PTPN23, PTPN6, PTPRA, PTPRC, PTPRD, PTPRF, PTPRG, PTPRJ, PTPRN, PTPRN2, PTPRO, PTPRS, PTRHD1, PTTG1IP, PUDP, PVALB, PVR, PWWP3B, PXDN, PYGB,
PYGL, PYGM, PZP, QDPR, QPCT, QPRT, QSOX1, RAB10, RAB11A, RAB11B, RAB11FIP1, RAB11FIP2, RAB11FIP4, RAB11FIP5, RAB13, RAB14, RAB15, RAB17, RAB18, RAB19, RAB1A, RAB1B, RAB20, RAB21, RAB22A,
RAB23, RAB25, RAB26, RAB27A, RAB27B, RAB29, RAB2A, RAB2B, RAB31, RAB32, RAB33B, RAB34, RAB35, RAB37, RAB38, RAB39A, RAB3A, RAB3B, RAB3C, RAB3D, RAB3GAP1, RAB43, RAB4A, RAB4B, RAB4BP,
RAB5A, RAB5B, RAB5C, RAB6A, RAB6B, RAB7A, RAB8A, RAB8B, RAB9A, RAB9B, RABAC1, RABEP1, RABEPK, RAC1, RAC2, RAC3, RACGAP1, RACK1, RALA, RALB, RAN, RAP1A, RAP1B, RAP1GDS1, RAP2A,
RAP2B, RAP2C, RAPGEF2, RAPGEF3, RAPGEF6, RARRES1, RARRES2, RARS1, RASAL3, RASSF9, RBBP9, RBKS, RBL2, RBMX, RBP4, RBP5, RBSN, RDX, REEP2, REEP5, REG1A, REG1B, RELT, RENBP, RETN,
RFC1, RFNG, RFTN1, RGL4, RGMA, RGS19, RGS20, RHBG, RHCG, RHEB, RHO, RHOA, RHOB, RHOBTB3, RHOC, RHOF, RHOG, RHOJ, RHOQ, RHOT2, RIDA, RILP, RILPL2, RIMS2, RIN3,
RINL, RIPOR1, RNASE1, RNASE2, RNASE3, RNASE4, RNASE6, RNASE7, RNASET2, RND2, RND3, RNF11, RNF144A, RNF149, RNH1, RNPEP, ROBO2, ROBO4, ROR2, RP1L1, RP2, RPE, RPH3A, RPH3AL, RPL10A,
RPL11, RPL12, RPL14, RPL15, RPL22, RPL23, RPL23A, RPL24, RPL26, RPL26L1, RPL27, RPL28, RPL3, RPL30, RPL31, RPL34, RPL35A, RPL37A, RPL4, RPL5, RPL7, RPL7A, RPLP0, RPLP1, RPLP2,
RPN1, RPS10, RPS11, RPS13, RPS14, RPS15A, RPS16, RPS17, RPS18, RPS19, RPS2, RPS20, RPS25, RPS26, RPS27A, RPS28, RPS29, RPS3, RPS3A, RPS4X, RPS5, RPS7, RPS8, RPS9, RPSA,
RRAS, RRAS2, RREB1, RRM1, RRM2B, RSU1, RTN3, RTN4, RTN4R, RTN4RL1, RTN4RL2, RUSC1, RUSC2, RUVBL1, RUVBL2, RYR1, RYR2, S100A10, S100A11, S100A13, S100A14, S100A16, S100A4, S100A6, S100A7,
S100A8, S100A9, S100P, SAA1, SAA2, SAA4, SAFB2, SAMM50, SAR1A, SAR1B, SARS1, SAT2, SAYSD1, SBSN, SCAMP2, SCAMP3, SCAMP5, SCAP, SCARB1, SCARB2, SCARF1, SCEL, SCFD1, SCG2, SCG3,
SCG5, SCGB1A1, SCGB3A1, SCGB3A2, SCGN, SCIN, SCLT1, SCN10A, SCN11A, SCN8A, SCNN1A, SCNN1B, SCNN1G, SCP2, SCPEP1, SCRIB, SCRN2, SCYL1, SCYL2, SDC1, SDC4, SDCBP, SDCBP2, SDF4, SDHB,
SDK1, SDSL, SEC11A, SEC13, SEC14L2, SEC14L3, SEC23A, SEC23B, SEC23IP, SEC24A, SEC24B, SEC24C, SEC24D, SEC31A, SEC31B, SECTM1, SELENBP1, SELENOF, SELENOP, SELP, SEMA3C, SEMA3G, SEMA4C, SEMA5A, SEMG1,
SEMG2, SEPTIN11, SEPTIN2, SEPTIN5, SEPTIN6, SEPTIN7, SERBP1, SERHL2, SERINC1, SERINC2, SERINC5, SERPINA1, SERPINA10, SERPINA3, SERPINA4, SERPINA5, SERPINA6, SERPINA7, SERPINB1, SERPINB12, SERPINB13, SERPINB3, SERPINB4, SERPINB5, SERPINB6,
SERPINB8, SERPINB9, SERPINC1, SERPIND1, SERPINE1, SERPINE2, SERPINF1, SERPINF2, SERPING1, SERPINH1, SERPINI1, SERPINI2, SFN, SFRP1, SFT2D2, SFTA2, SFTA3, SFTPA1, SFTPA2, SFTPB, SFTPC, SFTPD, SGIP1, SGK3, SGSH,
SGSM1, SGSM2, SH3BGRL, SH3BGRL2, SH3BGRL3, SH3BP4, SH3GL2, SH3GL3, SH3GLB1, SH3KBP1, SHBG, SHISA5, SHMT1, SHMT2, SHROOM2, SI, SIAE, SIGMAR1, SIPA1, SIRPA, SIRPB1, SIT1, SKIL, SKP1, SLA2,
SLAMF1, SLAMF6, SLC11A1, SLC12A1, SLC12A2, SLC12A3, SLC12A9, SLC13A2, SLC13A3, SLC15A2, SLC16A1, SLC17A5, SLC17A6, SLC17A7, SLC17A8, SLC18A1, SLC18A2, SLC18A3, SLC1A1, SLC1A4, SLC1A5, SLC20A2, SLC22A11, SLC22A12, SLC22A13,
SLC22A2, SLC22A5, SLC22A6, SLC22A8, SLC23A1, SLC24A5, SLC25A1, SLC25A25, SLC25A3, SLC25A5, SLC26A11, SLC26A2, SLC26A4, SLC26A6, SLC26A9, SLC27A2, SLC2A1, SLC2A3, SLC2A4, SLC2A5, SLC2A8, SLC30A2, SLC30A3, SLC30A4, SLC30A5,
SLC30A7, SLC30A8, SLC32A1, SLC35F6, SLC36A2, SLC37A2, SLC38A1, SLC39A2, SLC39A4, SLC39A5, SLC3A1, SLC3A2, SLC40A1, SLC44A1, SLC44A2, SLC44A4, SLC45A2, SLC46A3, SLC47A1, SLC4A1, SLC4A4, SLC5A1, SLC5A10, SLC5A12, SLC5A2,
SLC5A5, SLC5A8, SLC5A9, SLC6A13, SLC6A14, SLC6A17, SLC6A19, SLC75A1, SLC7A5, SLC7A8, SLC9A1, SLC9A3, SLCO4C1, SLIRP, SLIT2, SLK, SLPI, SLURP1, SMAGP, SMC2, SMIM1, SMIM24, SMO, SMPD1, SMPDL3A,
SMPDL3B, SMR3B, SMS, SMURF1, SNAP23, SNAP25, SNAP91, SNAPIN, SNCA, SNCAIP, SNCG, SND1, SNED1, SNF8, SNRPB, SNRPD2, SNRPD3, SNRPE, SNTB2, SNUPN, SNX12, SNX15, SNX17, SNX18, SNX19,
SNX2, SNX21, SNX22, SNX24, SNX29, SNX3, SNX33, SNX5, SNX6, SNX7, SNX9, SOCS1, SOD1, SOD2, SOD3, SORD, SORL1, SORT1, SPACA1, SPACA3, SPACA4, SPACA7, SPACA9, SPAG8, SPAG9,
SPAM1, SPARC, SPARCL1, SPAST, SPATA31H1, SPEN, SPESP1, SPG11, SPG21, SPHKAP, SPINK1, SPINK13, SPINK2, SPINK5, SPINK8, SPINT1, SPIRE1, SPIRE2, SPN, SPON2, SPP1, SPP2, SPPL2A, SPPL2C, SPPL3,
SPR, SPRED2, SPRR1B, SPRR3, SPTAN1, SPTBN1, SPTBN4, SPTBN5, SPX, SQSTM1, SRC, SREBF1, SREBF2, SRGAP2, SRGN, SRI, SRP14, SRP9, SRPRA, SRSF1, SRSF2, SRSF7, SSBP1, SSC4D, SSPN,
SSR4, ST13, ST14, ST3GAL1, ST3GAL4, ST3GAL6, ST6GAL1, STAB1, STAB2, STAMBP, STARD4, STAU1, STEAP2, STEAP4, STING1, STK10, STK11, STK16, STK24, STK25, STK26, STK31, STMN1, STOM, STON2,
STRIP1, STUB1, STX11, STX12, STX17, STX19, STX1A, STX1B, STX2, STX3, STX4, STX5, STX6, STX7, STXBP1, STXBP2, STXBP3, STXBP4, STXBP5, STXBP5L, SUB1, SUCLA2, SUCLG1, SUCNR1, SULT1C2,
SULT2B1, SUMO3, SUN1, SURF4, SUSD2, SV2A, SV2B, SV2C, SVIP, SVOP, SYAP1, SYBU, SYCN, SYK, SYN1, SYN3, SYNE2, SYNGR1, SYNGR2, SYNGR3, SYNGR4, SYNPR, SYNRG, SYP, SYPL1,
SYPL2, SYT1, SYT10, SYT11, SYT12, SYT13, SYT17, SYT2, SYT3, SYT4, SYT5, SYT6, SYT7, SYT8, SYT9, SYTL1, SYTL2, SYTL3, SYTL4, SYTL5, SZT2, TAB3, TAC3, TACSTD2, TAF1B,
TAF6L, TAGLN2, TALDO1, TAOK1, TAOK2, TARS1, TAX1BP1, TAX1BP3, TBC1D10A, TBC1D15, TBC1D2, TBC1D21, TBC1D4, TBC1D7, TBCA, TBXA2R, TCIRG1, TCN2, TCP1, TCTN3, TECTA, TEKT3, TEKTL1, TEPSIN, TEX101,
TEX14, TEX22, TEX261, TEX264, TF, TFF2, TFF3, TFG, TFRC, TGFA, TGFB1, TGFB2, TGFB3, TGFBI, TGFBR3, TGM1, TGM2, TGM3, TGM4, TGOLN2, TH, THBS1, THBS2, THBS4, THRAP3,
THRB, THSD4, THSD7A, THY1, TIAL1, TIAM2, TIMP1, TIMP2, TIMP3, TINAGL1, TIRAP, TKFC, TKT, TLN1, TLR1, TLR2, TLR6, TLR7, TLR9, TM7SF3, TM9SF2, TMBIM1, TMC4, TMC5, TMC6,
TMC8, TMED10, TMED2, TMED3, TMED4, TMED7, TMED9, TMEM106A, TMEM106B, TMEM109, TMEM132A, TMEM163, TMEM168, TMEM184A, TMEM187, TMEM190, TMEM192, TMEM198, TMEM205, TMEM225, TMEM230, TMEM256, TMEM33, TMEM35A, TMEM38A,
TMEM52B, TMEM59, TMEM63A, TMEM67, TMPRSS11B, TMPRSS11D, TMPRSS2, TMSB4X, TMT1A, TMX3, TNFAIP3, TNFRSF8, TNFSF10, TNFSF13, TNIK, TNK2, TNPO1, TNXB, TOLLIP, TOM1, TOM1L1, TOM1L2, TOMM40, TOMM70, TOR1A,
TOR1B, TOR3A, TP53I3, TPI1, TPM3, TPM4, TPMT, TPP1, TPPP3, TPRG1L, TPST2, TPT1, TRABD2B, TRAF7, TRAP1, TRAPPC4, TREH, TREML1, TRH, TRHDE, TRIM23, TRIM36, TRIM72, TRIM9, TRIP10,
TRIP11, TRMT10A, TRMT112, TRPM2, TRPV2, TRPV6, TSG101, TSKS, TSLIG1, TSPAN1, TSPAN15, TSPAN3, TSPAN6, TSPAN8, TSPO, TSSK1B, TSSK2, TST, TTC38, TTN, TTR, TTYH3, TUBA1A, TUBA1B, TUBA4A,
TUBB, TUBB1, TUBB2A, TUBB3, TUBB4A, TUBB4B, TUBB6, TUBB8, TUBGCP6, TUFM, TUT4, TWF2, TWSG1, TXN, TXNDC16, TXNDC17, TXNDC5, TXNDC8, TXNL1, TXNRD1, TYK2, TYR, TYRP1, UACA, UBA1,
UBA52, UBAC1, UBASH3A, UBB, UBC, UBE2D2, UBE2D3, UBE2G1, UBE2K, UBE2L3, UBE2M, UBE2N, UBE2NL, UBE2V1, UBE2V2, UBL3, UBXN6, UCHL1, UCHL3, UEVLD, UFC1, UFM1, UFSP1, UGDH, UGGT1,
UGP2, UGT1A6, UGT1A9, UGT2B7, ULK2, UMOD, UNC13D, UNC93B1, UPB1, UPK1A, UPK1B, UPK2, UPK3A, UPK3B, UQCC1, UQCR10, UQCRC2, URM1, USO1, USP14, USP6NL, UTRN, UVRAG, UXS1, VAMP1,
VAMP2, VAMP3, VAMP4, VAMP5, VAMP7, VAMP8, VANGL2, VASN, VASP, VAT1, VAV3, VCAM1, VCL, VCP, VDAC1, VDAC2, VDAC3, VEGFA, VEGFB, VEGFC, VEGFD, VEZT, VGF, VIL1, VIM,
VIPAS39, VMA12, VMA21, VMA22, VMO1, VNN1, VOPP1, VPS13A, VPS13C, VPS13D, VPS16, VPS18, VPS25, VPS26A, VPS28, VPS29, VPS33A, VPS33B, VPS35, VPS36, VPS37B, VPS37C, VPS37D, VPS41, VPS4A,
VPS4B, VPS50, VPS51, VPS52, VPS53, VPS54, VSIG4, VTA1, VTI1A, VTI1B, VTN, VWA1, VWA2, VWF, WARS1, WAS, WASF2, WASF3, WASL, WDR1, WDR7, WDR72, WFDC2, WHAMM, WIPF1,
WIPI1, WIZ, WLS, WNT1, WNT3, WNT3A, WNT4, WNT5A, WNT5B, WNT6, WNT7A, WNT7B, WNT9A, WWP1, WWP2, XPC, XPNPEP1, XPNPEP2, XPNPEP3, XYLB, YBX1, YES1, YIF1A, YIF1B, YIPF1,
YIPF2, YIPF3, YIPF5, YIPF6, YKT6, YWHAB, YWHAE, YWHAG, YWHAH, YWHAQ, YWHAZ, ZDHHC1, ZDHHC13, ZDHHC15, ZDHHC17, ZDHHC8, ZFYVE21, ZG16, ZG16B, ZMPSTE24, ZNF114, ZNF420, ZNF445, ZNF486, ZNF711,
ZNF763, ZNHIT6, ZNRF1, ZNRF2, ZP1, ZP2, ZP3, ZPBP, ZPBP2, ZSCAN23
